microRNA set: positive regulation of triglyceride biosynthetic process (GO:0010867)
Species: Homo sapiens
Database: miEAA, GO Annotations indirect mature

microRNAs (450):
hsa-let-7a-3p, hsa-let-7b-3p, hsa-let-7b-5p, hsa-let-7c-5p, hsa-let-7e-5p, hsa-let-7f-1-3p, hsa-let-7f-2-3p, hsa-let-7f-5p, hsa-miR-1-3p, hsa-miR-101-3p, hsa-miR-106a-3p, hsa-miR-106a-5p, hsa-miR-106b-5p, hsa-miR-10a-5p, hsa-miR-10b-5p, hsa-miR-1178-5p, hsa-miR-1184, hsa-miR-1185-1-3p, hsa-miR-1185-2-3p, hsa-miR-122-5p, hsa-miR-1224-3p, hsa-miR-1226-3p, hsa-miR-1228-3p, hsa-miR-1229-3p, hsa-miR-1229-5p,
hsa-miR-1233-5p, hsa-miR-1234-3p, hsa-miR-124-3p, hsa-miR-1244, hsa-miR-1247-3p, hsa-miR-1249-5p, hsa-miR-1256, hsa-miR-125a-3p, hsa-miR-1260a, hsa-miR-1260b, hsa-miR-1273h-5p, hsa-miR-1277-5p, hsa-miR-128-1-5p, hsa-miR-128-2-5p, hsa-miR-128-3p, hsa-miR-1283, hsa-miR-1284, hsa-miR-1292-3p, hsa-miR-1304-3p, hsa-miR-1307-3p, hsa-miR-130a-3p, hsa-miR-130b-3p, hsa-miR-132-3p, hsa-miR-1321, hsa-miR-1343-3p,
hsa-miR-1343-5p, hsa-miR-136-5p, hsa-miR-140-5p, hsa-miR-144-3p, hsa-miR-1468-3p, hsa-miR-148a-3p, hsa-miR-148b-3p, hsa-miR-149-3p, hsa-miR-149-5p, hsa-miR-150-5p, hsa-miR-152-3p, hsa-miR-155-5p, hsa-miR-17-5p, hsa-miR-181a-5p, hsa-miR-181b-5p, hsa-miR-181c-5p, hsa-miR-181d-5p, hsa-miR-1827, hsa-miR-185-3p, hsa-miR-185-5p, hsa-miR-186-3p, hsa-miR-187-5p, hsa-miR-18a-3p, hsa-miR-1908-5p, hsa-miR-190a-3p,
hsa-miR-1910-3p, hsa-miR-1910-5p, hsa-miR-1913, hsa-miR-1914-3p, hsa-miR-192-5p, hsa-miR-194-3p, hsa-miR-197-5p, hsa-miR-1972, hsa-miR-199a-3p, hsa-miR-199a-5p, hsa-miR-199b-3p, hsa-miR-19a-3p, hsa-miR-19b-3p, hsa-miR-203b-3p, hsa-miR-205-3p, hsa-miR-206, hsa-miR-20a-5p, hsa-miR-20b-5p, hsa-miR-212-3p, hsa-miR-215-5p, hsa-miR-216a-3p, hsa-miR-216b-3p, hsa-miR-223-3p, hsa-miR-223-5p, hsa-miR-2276-3p,
hsa-miR-2277-3p, hsa-miR-2392, hsa-miR-24-3p, hsa-miR-2467-3p, hsa-miR-25-3p, hsa-miR-2682-5p, hsa-miR-26b-3p, hsa-miR-26b-5p, hsa-miR-27a-3p, hsa-miR-27a-5p, hsa-miR-27b-3p, hsa-miR-299-5p, hsa-miR-300, hsa-miR-301a-3p, hsa-miR-301b-3p, hsa-miR-302a-3p, hsa-miR-302b-3p, hsa-miR-302c-3p, hsa-miR-302c-5p, hsa-miR-302d-3p, hsa-miR-302e, hsa-miR-30a-5p, hsa-miR-30b-3p, hsa-miR-30b-5p, hsa-miR-30c-1-3p,
hsa-miR-30c-2-3p, hsa-miR-30c-5p, hsa-miR-30d-5p, hsa-miR-30e-5p, hsa-miR-3121-3p, hsa-miR-3121-5p, hsa-miR-3129-5p, hsa-miR-3132, hsa-miR-3133, hsa-miR-3143, hsa-miR-3148, hsa-miR-3150a-3p, hsa-miR-3151-5p, hsa-miR-3155a, hsa-miR-3155b, hsa-miR-3156-3p, hsa-miR-3175, hsa-miR-3177-3p, hsa-miR-3184-5p, hsa-miR-3195, hsa-miR-32-5p, hsa-miR-3202, hsa-miR-320e, hsa-miR-323a-3p, hsa-miR-324-3p,
hsa-miR-324-5p, hsa-miR-335-5p, hsa-miR-33a-5p, hsa-miR-340-3p, hsa-miR-342-3p, hsa-miR-342-5p, hsa-miR-34b-5p, hsa-miR-3605-5p, hsa-miR-3610, hsa-miR-3612, hsa-miR-3613-3p, hsa-miR-3614-5p, hsa-miR-3616-3p, hsa-miR-3617-5p, hsa-miR-363-3p, hsa-miR-3655, hsa-miR-3664-3p, hsa-miR-3666, hsa-miR-367-3p, hsa-miR-3681-3p, hsa-miR-3689a-3p, hsa-miR-3689b-3p, hsa-miR-3689c, hsa-miR-372-3p, hsa-miR-373-3p,
hsa-miR-377-3p, hsa-miR-377-5p, hsa-miR-378a-3p, hsa-miR-378g, hsa-miR-381-3p, hsa-miR-3913-3p, hsa-miR-3929, hsa-miR-3934-5p, hsa-miR-3937, hsa-miR-3942-3p, hsa-miR-410-3p, hsa-miR-423-5p, hsa-miR-4251, hsa-miR-4252, hsa-miR-4257, hsa-miR-4262, hsa-miR-4271, hsa-miR-4283, hsa-miR-4284, hsa-miR-4286, hsa-miR-4290, hsa-miR-4295, hsa-miR-4301, hsa-miR-4311, hsa-miR-4418,
hsa-miR-4428, hsa-miR-4433a-3p, hsa-miR-4436b-3p, hsa-miR-4437, hsa-miR-4442, hsa-miR-4474-3p, hsa-miR-4478, hsa-miR-4489, hsa-miR-4492, hsa-miR-4498, hsa-miR-449b-3p, hsa-miR-449c-5p, hsa-miR-4505, hsa-miR-450b-5p, hsa-miR-4510, hsa-miR-4514, hsa-miR-4524a-3p, hsa-miR-4524b-3p, hsa-miR-4537, hsa-miR-4539, hsa-miR-454-3p, hsa-miR-455-3p, hsa-miR-4632-5p, hsa-miR-4638-5p, hsa-miR-4642,
hsa-miR-4644, hsa-miR-4645-5p, hsa-miR-4651, hsa-miR-4663, hsa-miR-4664-5p, hsa-miR-4666a-3p, hsa-miR-4667-5p, hsa-miR-4668-3p, hsa-miR-4668-5p, hsa-miR-4673, hsa-miR-4674, hsa-miR-4681, hsa-miR-4684-5p, hsa-miR-4685-5p, hsa-miR-4688, hsa-miR-4691-3p, hsa-miR-4692, hsa-miR-4695-5p, hsa-miR-4697-3p, hsa-miR-4699-3p, hsa-miR-4700-5p, hsa-miR-4707-3p, hsa-miR-4708-3p, hsa-miR-4709-5p, hsa-miR-4711-5p,
hsa-miR-4716-3p, hsa-miR-4717-5p, hsa-miR-4725-3p, hsa-miR-4725-5p, hsa-miR-4728-5p, hsa-miR-4731-5p, hsa-miR-4739, hsa-miR-4743-5p, hsa-miR-4747-5p, hsa-miR-4756-5p, hsa-miR-4768-3p, hsa-miR-4779, hsa-miR-4786-5p, hsa-miR-4793-3p, hsa-miR-4795-5p, hsa-miR-4796-3p, hsa-miR-4803, hsa-miR-483-3p, hsa-miR-484, hsa-miR-485-5p, hsa-miR-486-3p, hsa-miR-495-3p, hsa-miR-5001-5p, hsa-miR-5004-5p, hsa-miR-501-5p,
hsa-miR-5011-3p, hsa-miR-5011-5p, hsa-miR-505-3p, hsa-miR-506-5p, hsa-miR-508-5p, hsa-miR-5089-5p, hsa-miR-509-3-5p, hsa-miR-509-5p, hsa-miR-5091, hsa-miR-5094, hsa-miR-510-5p, hsa-miR-511-3p, hsa-miR-512-3p, hsa-miR-512-5p, hsa-miR-5186, hsa-miR-518a-5p, hsa-miR-5194, hsa-miR-5196-5p, hsa-miR-519a-3p, hsa-miR-519b-3p, hsa-miR-519c-3p, hsa-miR-519d-3p, hsa-miR-520a-3p, hsa-miR-520b-3p, hsa-miR-520c-3p,
hsa-miR-520d-3p, hsa-miR-520d-5p, hsa-miR-520e-3p, hsa-miR-520g-3p, hsa-miR-520h, hsa-miR-524-5p, hsa-miR-526b-3p, hsa-miR-527, hsa-miR-532-3p, hsa-miR-539-5p, hsa-miR-543, hsa-miR-548ac, hsa-miR-548aj-5p, hsa-miR-548aw, hsa-miR-548b-3p, hsa-miR-548bb-3p, hsa-miR-548c-3p, hsa-miR-548d-3p, hsa-miR-548f-5p, hsa-miR-548g-5p, hsa-miR-548h-3p, hsa-miR-548x-5p, hsa-miR-548z, hsa-miR-5589-5p, hsa-miR-5688,
hsa-miR-5690, hsa-miR-5693, hsa-miR-5700, hsa-miR-5739, hsa-miR-578, hsa-miR-5787, hsa-miR-582-5p, hsa-miR-593-3p, hsa-miR-605-5p, hsa-miR-6069, hsa-miR-608, hsa-miR-6083, hsa-miR-6086, hsa-miR-6127, hsa-miR-6129, hsa-miR-613, hsa-miR-6130, hsa-miR-6133, hsa-miR-6134, hsa-miR-615-3p, hsa-miR-619-5p, hsa-miR-641, hsa-miR-6499-3p, hsa-miR-650, hsa-miR-6500-3p,
hsa-miR-6506-5p, hsa-miR-651-3p, hsa-miR-6511a-5p, hsa-miR-6511b-5p, hsa-miR-6515-5p, hsa-miR-6516-5p, hsa-miR-663a, hsa-miR-663b, hsa-miR-665, hsa-miR-671-5p, hsa-miR-6716-5p, hsa-miR-6730-5p, hsa-miR-6735-5p, hsa-miR-6738-5p, hsa-miR-6741-3p, hsa-miR-6741-5p, hsa-miR-6742-3p, hsa-miR-6743-5p, hsa-miR-6746-5p, hsa-miR-6749-3p, hsa-miR-6752-3p, hsa-miR-6756-5p, hsa-miR-6758-5p, hsa-miR-6763-5p, hsa-miR-6765-3p,
hsa-miR-6766-5p, hsa-miR-6771-3p, hsa-miR-6771-5p, hsa-miR-6776-5p, hsa-miR-6777-5p, hsa-miR-6778-3p, hsa-miR-6778-5p, hsa-miR-6779-5p, hsa-miR-6780a-5p, hsa-miR-6780b-5p, hsa-miR-6782-5p, hsa-miR-6783-3p, hsa-miR-6783-5p, hsa-miR-6784-3p, hsa-miR-6785-5p, hsa-miR-6787-5p, hsa-miR-6788-5p, hsa-miR-6794-5p, hsa-miR-6797-5p, hsa-miR-6799-5p, hsa-miR-6811-5p, hsa-miR-6818-3p, hsa-miR-6825-5p, hsa-miR-6827-3p, hsa-miR-6837-5p,
hsa-miR-6840-3p, hsa-miR-6845-3p, hsa-miR-6852-5p, hsa-miR-6856-5p, hsa-miR-6867-5p, hsa-miR-6872-5p, hsa-miR-6879-5p, hsa-miR-6883-5p, hsa-miR-6884-5p, hsa-miR-6889-5p, hsa-miR-6890-3p, hsa-miR-6894-5p, hsa-miR-6895-3p, hsa-miR-7-1-3p, hsa-miR-7-2-3p, hsa-miR-7-5p, hsa-miR-7106-5p, hsa-miR-7107-5p, hsa-miR-7108-5p, hsa-miR-7154-3p, hsa-miR-7156-3p, hsa-miR-7160-5p, hsa-miR-7162-3p, hsa-miR-744-5p, hsa-miR-762,
hsa-miR-764, hsa-miR-766-3p, hsa-miR-7703, hsa-miR-7704, hsa-miR-7843-5p, hsa-miR-7851-3p, hsa-miR-7854-3p, hsa-miR-7977, hsa-miR-802, hsa-miR-8053, hsa-miR-8064, hsa-miR-8077, hsa-miR-8089, hsa-miR-877-3p, hsa-miR-887-5p, hsa-miR-92a-2-5p, hsa-miR-92a-3p, hsa-miR-92b-3p, hsa-miR-93-3p, hsa-miR-93-5p, hsa-miR-939-3p, hsa-miR-939-5p, hsa-miR-95-5p, hsa-miR-96-5p, hsa-miR-98-3p
